Organism: Rattus norvegicus
Source: Gene Ontology annotations
Aspect: molecular function
Evidence codes: ISO sequence orthology; ISS sequence or structural similarity

Genes annotated directly (1):
- Jmjd6 (jumonji domain containing 6, arginine demethylase and lysine hydroxylase): enables, ISS; ISO

GO term: histone H3R2 demethylase activity
Catalysis of the removal of the methyl group from a modified arginine residue at position 2 of the histone H3 protein. This is a dioxygenase reaction that is dependent on Fe(II) and 2-oxoglutarate.
Identifier: GO:0033746
Synonyms: histone demethylase activity (H3-R2 specific); histone H3-methyl-arginine-2 demethylase activity; histone H3-R2 demethylase activity; histone H3R2me demethylase activity
Parent terms: is a 2-oxoglutarate-dependent dioxygenase activity; is a histone H3 demethylase activity
